regulation of phosphorus metabolic process (GO:0051174)
Mus musculus, miEAA, GO Annotations indirect mature

microRNAs (4):
mmu-miR-1192 mmu-miR-24-3p mmu-miR-495-3p mmu-miR-690
